# Primary microcephaly

Organism: Homo sapiens
Source: Enrichr library DisGeNET
Set type: genes associated with a disease
Resource: https://www.disgenet.org

Genes (115):
- AGMO (alkylglycerol monooxygenase)
- ANKLE2 (ankyrin repeat and LEM domain containing 2)
- ASPM (assembly factor for spindle microtubules)
- ATR (ATR checkpoint kinase)
- ATRIP (ATR interacting protein)
- ATRX (ATRX chromatin remodeler)
- BLM (BLM RecQ like helicase)
- BRCA2 (BRCA2 DNA repair associated)
- BRIP1 (BRCA1 interacting DNA helicase 1)
- CASK (calcium/calmodulin dependent serine protein kinase)
- CDC6 (cell division cycle 6)
- CDK5RAP2 (CDK5 regulatory subunit associated protein 2)
- CDK6 (cyclin dependent kinase 6)
- CDT1 (chromatin licensing and DNA replication factor 1)
- CENPE (centromere protein E)
- CENPF (centromere protein F)
- CEP135 (centrosomal protein 135)
- CEP152 (centrosomal protein 152)
- CEP63 (centrosomal protein 63)
- CKAP2L (cytoskeleton associated protein 2L)
- CPAP (centrosome assembly and centriole elongation protein)
- CREBBP (CREB binding lysine acetyltransferase)
- CRIPT (CXXC repeat containing interactor of PDZ3 domain)
- CTNNB1 (catenin beta 1)
- DDX11 (DEAD/H-box helicase 11)
- DHCR7 (7-dehydrocholesterol reductase)
- DIAPH1 (diaphanous related formin 1)
- DNA2 (DNA replication helicase/nuclease 2)
- DONSON (DNA replication fork stabilization factor DONSON)
- DPP6 (dipeptidyl peptidase like 6)
- DYRK1A (dual specificity tyrosine phosphorylation regulated kinase 1A)
- EFTUD2 (elongation factor Tu GTP binding domain containing 2)
- EOMES (eomesodermin)
- ERCC4 (ERCC excision repair 4, endonuclease catalytic subunit)
- ERCC5 (ERCC excision repair 5, endonuclease)
- ERCC6 (ERCC excision repair 6, chromatin remodeling factor)
- ERCC8 (ERCC excision repair 8, CSA ubiquitin ligase complex subunit)
- FANCA (FA complementation group A)
- FANCB (FA complementation group B)
- FANCC (FA complementation group C)
- FANCD2 (FA complementation group D2)
- FANCE (FA complementation group E)
- FANCF (FA complementation group F)
- FANCG (FA complementation group G)
- FANCI (FA complementation group I)
- FANCL (FA complementation group L)
- FANCM (FA complementation group M)
- GMNN (geminin DNA replication inhibitor)
- HDAC8 (histone deacetylase 8)
- IARS1 (isoleucyl-tRNA synthetase 1)
- IER3IP1 (immediate early response 3 interacting protein 1)
- IGF1 (insulin like growth factor 1)
- IGF1R (insulin like growth factor 1 receptor)
- INO80 (INO80 complex ATPase subunit)
- KIF11 (kinesin family member 11)
- KIF14 (kinesin family member 14)
- KIFBP (kinesin family binding protein)
- KNL1 (kinetochore scaffold 1)
- LARP7 (La ribonucleoprotein 7, transcriptional regulator)
- LIG4 (DNA ligase 4)
- MCPH1 (microcephalin 1)
- MFSD2A (MFSD2 lysolipid transporter A, lysophospholipid)
- MRE11 (MRE11 double strand break repair nuclease)
- MSMO1 (methylsterol monooxygenase 1)
- MYCN (MYCN proto-oncogene, bHLH transcription factor)
- NBN (nibrin)
- NDE1 (nudE neurodevelopment protein 1)
- NHEJ1 (non-homologous end joining factor 1)
- NIN (ninein)
- NIPBL (NIPBL cohesin loading factor)
- NSMCE2 (NSE2 SUMO ligase component of SMC5/6 complex)
- OCLN (occludin)
- ORC1 (origin recognition complex subunit 1)
- ORC4 (origin recognition complex subunit 4)
- ORC6 (origin recognition complex subunit 6)
- PALB2 (partner and localizer of BRCA2)
- PCNT (pericentrin)
- PDHA1 (pyruvate dehydrogenase E1 subunit alpha 1)
- PHC1 (polyhomeotic homolog 1)
- PLAA (phospholipase A2 activating protein)
- PLK4 (polo like kinase 4)
- PNKP (polynucleotide kinase 3'-phosphatase)
- POC1A (POC1 centriolar protein A)
- PPP1R15B (protein phosphatase 1 regulatory subunit 15B)
- PQBP1 (polyglutamine binding protein 1)
- PRUNE1 (prune exopolyphosphatase 1)
- QARS
- RAD21 (RAD21 cohesin complex component)
- RAD51C (RAD51 paralog C)
- RBBP8 (RB binding protein 8, endonuclease)
- RNU4ATAC (RNA, U4atac small nuclear)
- RPL10 (ribosomal protein L10)
- RTTN (rotatin)
- SASS6 (SAS-6 centriolar assembly protein)
- SLC25A19 (solute carrier family 25 member 19)
- SLC9A6 (solute carrier family 9 member A6)
- SLX4 (SLX4 structure-specific endonuclease subunit)
- SMC1A (structural maintenance of chromosomes 1A)
- SMC3 (structural maintenance of chromosomes 3)
- STAMBP (STAM binding protein)
- STIL (STIL centriolar assembly protein)
- TAF13 (TATA-box binding protein associated factor 13)
- TRAIP (TRAF interacting protein)
- TRMT10A (tRNA methyltransferase 10A)
- TSEN15 (tRNA splicing endonuclease subunit 15)
- TUBA3E (tubulin alpha 3e)
- TUBGCP3 (tubulin gamma complex component 3)
- TUBGCP4 (tubulin gamma complex component 4)
- TUBGCP6 (tubulin gamma complex component 6)
- WDFY3 (WD repeat and FYVE domain containing 3)
- WDR62 (WD repeat domain 62)
- WDR73 (WD repeat domain 73)
- XRCC4 (X-ray repair cross complementing 4)
- ZEB2 (zinc finger E-box binding homeobox 2)
- ZNF335 (zinc finger protein 335)
